Organism: Danio rerio
Source: Gene Ontology annotations
Aspect: biological process
Evidence codes: IEA electronic annotation; ISS sequence or structural similarity

Genes annotated directly (3):
- mindy3 (MINDY lysine 48 deubiquitinase 3): involved in, IEA
- mindy4 (MINDY lysine 48 deubiquitinase 4): involved in, IEA
- mindy4b (MINDY family member 4B): involved in, IEA

Genes annotated directly: involved in, ISS (6):
yod1, otud5a, usp33, bap1, usp37, usp20

GO term: protein K48-linked deubiquitination
A protein deubiquitination process in which a K48-linked ubiquitin chain, i.e. a polymer of ubiquitin formed by linkages between lysine residues at position 48 of the ubiquitin monomers, is removed from a protein.
Identifier: GO:0071108
Parent terms: is a protein deubiquitination
